Organism: Homo sapiens
Source: Harmonizome dataset Roadmap Epigenomics Histone Modification Site Profiles
Set type: histone modification site profile
Association: gene-histone modification site profile associations by modification of histone near gene in cell or tissue
Measurement: histone DNA-binding by ChIP-seq

Genes (2162):
A2M, A4GALT, AACS, AAGAB, AAR2, AARD, AARSD1, AASDH, AASDHPPT, ABAT, ABCA15P, ABCB10, ABCB4, ABCB7, ABCB8, ABCC3, ABCC4, ABCC6P1, ABCC6P2, ABCD3, ABCD4, ABCG2, ABHD11, ABHD12B, ABHD15,
ABHD18, ABHD5, ABHD6, ABLIM2, ABLIM3, ABRAXAS1, ABTB1, ABTB2, ACAA2, ACACA, ACAD10, ACAD8, ACAD9, ACADL, ACADS, ACADSB, ACAN, ACAT1, ACBD3, ACBD4, ACCS, ACE, ACER2, ACHE, ACO1,
ACO2, ACOT12, ACOT4, ACOT8, ACOT9, ACOX1, ACOXL, ACP1, ACP5, ACRBP, ACSL1, ACSM3, ACSS3, ACTA2, ACTC1, ACTG1, ACTL6A, ACTL6B, ACTR10, ACTR2, ACTR3C, ACTR5, ACVR1, ACVR1C, ACVR2A,
ACVR2B, ACVRL1, ACYP2, ADA, ADAM11, ADAM15, ADAM17, ADAM23, ADAM33, ADAMTS12, ADAMTS14, ADAMTS15, ADAMTS16, ADAMTS18, ADAMTS19, ADAMTS20, ADAMTS5, ADAMTS6, ADAMTSL1, ADAMTSL3, ADAMTSL4, ADAMTSL5, ADAP1, ADARB1, ADARB2,
ADAT2, ADAT3, ADCK1, ADCK2, ADCK5, ADCY2, ADCY4, ADCY6, ADCY9, ADD1, ADGB, ADGRA2, ADGRG2, ADGRG6, ADGRL1, ADGRL4, ADGRV1, ADH4, ADH5, ADIPOR2, ADIRF, ADISSP, ADK, ADORA2A-AS1, ADPGK,
ADPRH, ADPRM, ADRA1B, ADRA1D, ADRA2A, ADRB2, ADSS1, AFAP1L1, AFG3L1P, AFG3L2, AFMID, AFTPH, AGA, AGBL2, AGBL4, AGFG2, AGK, AGMAT, AGO1, AGO4, AGPAT3, AGPS, AGTPBP1, AGTR1, AHI1,
AHSA1, AHSA2P, AIDA, AIFM2, AIFM3, AIMP2, AIP, AIRE, AK1, AK7, AK9, AKAIN1, AKAP1, AKAP10, AKAP11, AKAP5, AKAP7, AKAP9, AKIP1, AKR1A1, AKR7A2, AKR7A3, AKR7L, AKTIP, ALDH1A2,
ALDH1A3, ALDH1B1, ALDH1L1, ALDH1L2, ALDH2, ALDH3A2, ALDH4A1, ALDH5A1, ALDH6A1, ALDOA, ALDOC, ALG1, ALG10, ALG10B, ALG11, ALG12, ALG14, ALG2, ALG6, ALG8, ALKAL1, ALKAL2, ALKBH1, ALKBH3, ALKBH4,
ALKBH6, ALKBH8, ALOX5, ALPL, ALS2, ALX1, AMACR, AMDHD1, AMER1, AMIGO1, AMIGO2, AMMECR1L, AMN, AMN1, AMOT, AMZ1, AMZ2, AMZ2P1, ANAPC1, ANAPC10, ANAPC13, ANAPC16, ANAPC2, ANAPC4, ANAPC7,
ANK1, ANK3, ANKDD1A, ANKEF1, ANKH, ANKHD1, ANKHD1-EIF4EBP3, ANKIB1, ANKLE2, ANKMY2, ANKRA2, ANKRD11, ANKRD13D, ANKRD16, ANKRD18B, ANKRD18DP, ANKRD19P, ANKRD20A1, ANKRD20A11P, ANKRD20A5P, ANKRD26, ANKRD26P3, ANKRD27, ANKRD28, ANKRD29,
ANKRD30BL, ANKRD31, ANKRD33B, ANKRD35, ANKRD36, ANKRD36B, ANKRD36BP2, ANKRD37, ANKRD40, ANKRD42, ANKRD49, ANKRD6, ANKRD63, ANKS1A, ANKS1B, ANKS3, ANKS6, ANKZF1, ANO1, ANO10, ANO3, ANPEP, ANXA11, ANXA3, ANXA4,
ANXA7, AOPEP, AOX1, AP1AR, AP1B1, AP1M1, AP1S3, AP2A1, AP3B1, AP3B2, AP3M1, AP3M2, AP4B1, AP4E1, AP5M1, AP5Z1, APBA1, APBB3, APEH, APEX1, APEX2, APH1B, APIP, APLF, APOBEC3F,
APOC1P1, APOL6, APOM, APOO, APOOL, APRT, APTX, AQP11, AQP3, ARAP1, ARB2A, AREL1, ARF1, ARFGAP1, ARFGEF1, ARFGEF2, ARFGEF3, ARFIP2, ARFRP1, ARG2, ARHGAP1, ARHGAP10, ARHGAP12, ARHGAP22, ARHGAP24,
ARHGAP26, ARHGAP33, ARHGAP44, ARHGAP5, ARHGAP6, ARHGEF16, ARHGEF17, ARHGEF28, ARHGEF3, ARHGEF37, ARHGEF40, ARHGEF7, ARID3B, ARID4A, ARID4B, ARIH2, ARIH2OS, ARK2N, ARL1, ARL14EP, ARL15, ARL16, ARL17A, ARL2, ARL2-SNX15,
ARL3, ARL6, ARL6IP6, ARMC2, ARMC3, ARMC6, ARMC7, ARMC8, ARMH4, ARNT2, ARPC1A, ARPC1B, ARPIN, ARPIN-AP3S2, ARRB1, ARRDC1-AS1, ARRDC2, ARSA, ARSI, ARSK, ART5, ARTN, ARV1, AS3MT, ASAH2B,
ASAP3, ASB1, ASB7, ASCC2, ASCC3, ASF1B, ASH2L, ASIC1, ASL, ASNS, ASPHD2, ASTE1, ASXL3, ATAD1, ATAD3A, ATAD3B, ATE1, ATF1, ATF6, ATG10, ATG101, ATG14, ATG16L2, ATG2A, ATG2B,
ATG3, ATG4B, ATG4C, ATG4D, ATG9A, ATIC, ATM, ATOH1, ATOSA, ATOSB, ATOX1, ATP11A, ATP12A, ATP13A2, ATP1A1-AS1, ATP1B3, ATP2A3, ATP2C2, ATP5F1B, ATP5F1C, ATP5MC1, ATP5ME, ATP5MJ, ATP5PB, ATP5PF,
ATP5PO, ATP6AP1, ATP6AP2, ATP6V0A2, ATP6V0D1, ATP6V1C1, ATP6V1C2, ATP6V1D, ATP6V1E1, ATP6V1G2, ATP8A1, ATP8A2, ATPSCKMT, ATR, ATRIP, ATRN, ATRNL1, ATXN1L, ATXN7L2, AUNIP, AUP1, AURKA, AVEN, AVPI1, AXDND1,
AXIN1, AZI2, AZIN1, B3GALNT2, B3GALT5-AS1, B3GALT6, B3GNT4, B3GNT7, B4GALNT3, B4GALNT4, B4GALT1, B4GALT4, B4GALT6, B9D1, B9D2, BABAM1, BABAM2, BAG1, BAG4, BAG5, BAHD1, BAIAP2L1, BAIAP3, BANF1, BANF2,
BANK1, BARX2, BATF3, BBOF1, BBS12, BBS2, BBS4, BBS5, BBS9, BCAM, BCAS2, BCAS3, BCAS4, BCAT2, BCCIP, BCKDHA, BCKDHB, BCL2L10, BCL2L12, BCL3, BCLAF1, BCO1, BCO2, BCS1L, BDKRB2,
BDNF-AS, BEAN1, BEND5, BET1, BGN, BHMT2, BICC1, BICDL1, BIK, BIRC2, BLM, BLMH, BLOC1S3, BLVRA, BLZF1, BMAL1, BMAL2, BMF, BMP8A, BMP8B, BMPER, BMPR1B, BMS1, BMS1P4, BNC2,
BNIP3L, BOC, BOD1L1, BOK-AS1, BOLA3, BOLA3-DT, BOLL, BOP1, BORA, BORCS7, BORCS7-ASMT, BPGM, BPHL, BRAP, BRCA1, BRCC3, BRD8, BRD9, BRF1, BRF2, BRIX1, BRME1, BRMS1L, BROX, BRPF1,
BRWD1, BSDC1, BSN, BSN-DT, BST1, BTBD17, BTBD2, BTBD6, BTBD8, BTD, BTF3, BTN2A2, BTN3A1, BTN3A2, BTN3A3, BTRC, BUB1, BUD13, BYSL, BZW2, C10orf53, C10orf88, C11orf24, C11orf58, C11orf65,
C11orf68, C11orf71, C11orf91, C12orf43, C12orf56, C12orf60, C14orf132, C14orf39, C14orf93, C15orf40, C15orf61, C16orf46, C16orf86, C17orf100, C18orf54, C19orf25, C19orf44, C19orf47, C19orf73, C1D, C1GALT1C1, C1orf115, C1orf122, C1orf159, C1orf174,
C1orf220, C1orf52, C1orf53, C1orf56, C1orf74, C1orf87, C1QL2, C1QL4, C1QTNF1, C1QTNF2, C1QTNF3, C1QTNF4, C1R, C21orf58, C21orf91, C22orf23, C2CD2, C2CD3, C2CD4C, C2CD5, C2orf42, C2orf80, C3orf52, C3orf62, C4orf36,
C4orf46, C5orf15, C5orf22, C5orf52, C5orf63, C6orf118, C6orf120, C6orf52, C6orf62, C7orf25, C7orf57, C8orf33, C8orf48, C9orf43, C9orf78, CA11, CA13, CA14, CA3, CA5B, CA7, CA8, CAB39L, CABCOCO1, CABP7,
CABYR, CACNA1A, CACNA1C, CACNA1D, CACNA1E, CACNA1G, CACNA2D2, CACNB4, CACTIN, CACTIN-AS1, CADM4, CADPS2, CALB2, CALCOCO1, CALR3, CAMK1D, CAMK1G, CAMK2N2, CAMK4, CAMKK1, CAMKMT, CAMLG, CAMSAP1, CAMSAP3, CAMTA1,
CAND2, CAP1, CAPN10, CAPN15, CAPN5, CAPRIN2, CAPS2, CAPZA1, CAPZB, CARD10, CARF, CARINH, CARNS1, CARS1, CASC15, CASC3, CASKIN2, CAST, CASTOR1, CAT, CBX3, CBY1, CC2D1A, CC2D2A, CC2D2B,
CCBE1, CCDC102A, CCDC107, CCDC110, CCDC117, CCDC121, CCDC122, CCDC124, CCDC13, CCDC134, CCDC136, CCDC137, CCDC14, CCDC15, CCDC157, CCDC159, CCDC160, CCDC163, CCDC167, CCDC169, CCDC169-SOHLH2, CCDC170, CCDC171, CCDC175, CCDC178,
CCDC180, CCDC22, CCDC24, CCDC28A, CCDC28B, CCDC3, CCDC39, CCDC43, CCDC57, CCDC6, CCDC62, CCDC63, CCDC66, CCDC68, CCDC69, CCDC7, CCDC74A, CCDC81, CCDC83, CCDC85A, CCDC85B, CCDC85C, CCDC87, CCDC9, CCDC93,
CCDC97, CCKAR, CCKBR, CCL2, CCNA1, CCNE2, CCNF, CCNI2, CCNQ, CCNT2, CCNYL1, CCPG1, CCS, CCSER1, CCT3, CCT5, CCT6A, CCT6A2P, CCT7, CCZ1, CCZ1B, CD24, CD274, CD2BP2, CD302,
CD320, CD34, CD55, CD99L2, CD99P1, CDADC1, CDC123, CDC14A, CDC23, CDC26, CDC42BPB, CDC42BPG, CDC42EP5, CDCA4, CDCA5, CDH11, CDH12, CDH18, CDHR1, CDIN1, CDIPT, CDK10, CDK11A, CDK11B, CDK19,
CDK2, CDK2AP2, CDK5R2, CDK5RAP1, CDK5RAP3, CDK7, CDK9, CDKL2, CDKL5, CDKN2A, CDKN2AIP, CDKN2B-AS1, CDPF1, CDR2, CDS1, CDT1, CDYL2, CEBPA, CEBPZ, CECR2, CECR3, CECR7, CELF4, CELF5, CELF6,
CELSR2, CELSR3, CENATAC, CENPBD1P, CENPE, CENPH, CENPK, CENPN, CENPO, CENPP, CENPQ, CEP104, CEP112, CEP126, CEP131, CEP152, CEP162, CEP170B, CEP192, CEP20, CEP290, CEP295, CEP41, CEP43, CEP44,
CEP55, CEP57, CEP63, CEP68, CEP70, CEP72, CEP76, CEP83, CEP89, CERCAM, CERK, CERS5, CETN2, CETN3, CFAP100, CFAP119, CFAP144, CFAP161, CFAP206, CFAP20DC, CFAP210, CFAP221, CFAP263, CFAP276, CFAP298,
CFAP299, CFAP300, CFAP410, CFAP418, CFAP43, CFAP44, CFAP46, CFAP47, CFAP53, CFAP57, CFAP58, CFAP65, CFAP68, CFAP69, CFAP70, CFAP74, CFAP97, CFDP1, CFL1P1, CFTR, CGGBP1, CGN, CGNL1, CGRRF1, CHAC1,
CHAD, CHAF1B, CHCHD1, CHCHD2, CHCHD4, CHCHD5, CHCHD6, CHD5, CHD8, CHD9, CHERP, CHFR, CHGA, CHGB, CHIC1, CHKB, CHKB-CPT1B, CHLSN, CHMP1A, CHMP1B, CHMP2B, CHMP4C, CHMP5, CHMP6, CHN2,
CHRAC1, CHRD, CHRDL2, CHRM1, CHRNA7, CHRNB4, CHST13, CHST6, CHST8, CHTF18, CHTF8, CHUK, CHURC1, CHURC1-FNTB, CIAO2B, CIAPIN1, CIART, CIB1, CIB2, CIBAR1, CIDEA, CIMIP6, CINP, CIPC, CIRBP-AS1,
CIRSR, CISD2, CISD3, CISH, CIT, CITED4, CKAP4, CKS1B, CLASP1, CLASRP, CLBA1, CLCN6, CLDN1, CLDN11, CLDN12, CLDN3, CLEC2B, CLEC2L, CLHC1, CLIP1, CLMN, CLMP, CLN6, CLOCK, CLPB,
CLPSL2, CLPTM1L, CLPX, CLSTN2, CLSTN3, CLTB, CLTCL1, CLUH, CLUHP3, CLXN, CLYBL, CMAS, CMC1, CMC2, CMC4, CMKLR1, CMPK1, CMPK2, CMSS1, CMTM4, CMTM8, CMYA5, CNDP2, CNEP1R1, CNNM3,
CNOT10, CNOT3, CNOT6L, CNPY1, CNPY4, CNST, CNTN1, CNTN2, CNTN4, CNTN5, CNTNAP2, CNTNAP3, CNTNAP3B, CNTNAP5, COA1, COA3, COA4, COA5, COA6, COBLL1, COG1, COG3, COG6, COG7, COG8,
COIL, COL13A1, COL14A1, COL15A1, COL16A1, COL18A1, COL22A1, COL24A1, COL25A1, COL2A1, COL4A1, COL4A2, COL4A3, COL4A4, COL6A2, COL7A1, COLCA1, COLEC12, COLGALT1, COMMD1, COMMD10, COMMD3, COMMD3-BMI1, COMMD4, COMMD6,
COMMD8, COMMD9, COMT, COPA, COPB1, COPB2, COPE, COPG1, COPG2, COPS2, COPS4, COPS7A, COQ10B, COQ3, COQ8A, COQ8B, COQ9, CORO1A, CORO1B, CORO2A, COX10, COX11, COX15, COX16, COX4I1,
COX5B, COX7A2, COX7A2L, COXFA4L3, CPAMD8, CPEB1, CPEB3, CPED1, CPLANE1, CPLX1, CPNE8, CPOX, CPPED1, CPQ, CPSF2, CPSF3, CPSF4, CPSF7, CPT1C, CPTP, CPVL, CPXM1, CR1, CR1L, CR2,
CRACR2A, CRADD, CRAT, CRCP, CREB3, CREB3L4, CREBBP, CREG1, CREG2, CRELD1, CRELD2, CRIP3, CRIPT, CRISPLD2, CRMP1, CROCC, CRTAC1, CRTC1, CRYBA2, CRYGD, CRYGN, CRYL1, CRYZ, CS, CSAD,
CSGALNACT2, CSNK1G1, CSNK2A2, CSPG4, CSTF1, CSTF2, CT62, CTBS, CTDP1, CTDSPL, CTDSPL2, CTHRC1, CTNNA2, CTNNBL1, CTNS, CTR9, CTSB, CTSC, CTSD, CTSF, CTSH, CTSL, CTSO, CTSZ, CTTN,
CTU1, CTU2, CTXN2, CUTC, CUX1, CUX2, CWC15, CWC22, CWC25, CWC27, CWF19L1, CWF19L2, CWH43, CXCL1, CXCL12, CXCL2, CXCL3, CXCL5, CXCR4, CXorf38, CYB561, CYB561A3, CYB5A, CYB5B, CYB5D1,
CYB5D2, CYB5R1, CYB5R2, CYB5R3, CYB5R5, CYBA, CYC1, CYGB, CYLD, CYP24A1, CYP2J2, CYP2U1, CYP39A1, CYP4F22, CYP4F24P, CYP4V2, CYP7B1, CYRIB, CYTH1, CYTH2, CYYR1, CZIB, DAAM2, DAB2, DACH2,
DAGLB, DAP, DAPK2, DAPL1, DAW1, DBT, DCAF10, DCAF11, DCAF12L1, DCAF12L2, DCAF15, DCAF17, DCAF6, DCAKD, DCDC1, DCHS1, DCHS2, DCK, DCLRE1B, DCPH1, DCPS, DCTD, DCTN5, DCTN6, DCTPP1,
DCUN1D2, DCUN1D3, DCXR, DDIT4L, DDO, DDOST, DDX10, DDX11, DDX11L2, DDX12P, DDX19A, DDX20, DDX23, DDX24, DDX31, DDX42, DDX49, DDX5, DDX50, DDX51, DDX54, DDX55, DDX59, DDX6, DDX60,
DDX60L, DECR2, DEDD, DEMA1, DENND2C, DENND3, DENND4A, DENND5A, DENND6B, DENR, DEPDC1, DERL2, DERL3, DESI1, DET1, DEUP1, DFFB, DGAT2, DGCR5, DGCR6, DGCR6L, DGKD, DGKE, DGKI, DGKK,
DGUOK, DHCR7, DHDDS, DHDH, DHFR, DHFR2, DHODH, DHRS1, DHRS4, DHRS4L1, DHRS4L2, DHRS7B, DHX29, DHX34, DHX35, DHX38, DHX57, DIAPH3, DICER1, DIDO1, DIP2A, DIPK1A, DIPK1B, DIPK1C, DIRAS3,
DIS3, DIS3L2, DISC1, DISP1, DISP2, DKC1, DKK1, DKK2, DLD, DLK1, DLX4, DMAC2L, DMAP1, DMD, DMGDH, DMRT1, DMRT3, DMXL1, DNAAF8, DNAAF9, DNAH10, DNAH12, DNAH14, DNAH6, DNAH7,
DNAH8, DNAI7, DNAJA1, DNAJA3, DNAJB2, DNAJB4, DNAJB5, DNAJB9, DNAJC10, DNAJC12, DNAJC13, DNAJC17, DNAJC18, DNAJC19, DNAJC24, DNAJC25, DNAJC25-GNG10, DNAJC27, DNAJC27-AS1, DNAJC28, DNAJC3, DNAL1, DNASE1L1, DNER, DNLZ,
DNM1P46, DNPEP, DNTTIP1, DNTTIP2, DOC2A, DOCK1, DOCK10, DOCK3, DOCK5, DOCK6, DOCK8, DOK4, DOK6, DOK7, DOLK, DOLPP1, DPCD, DPH3, DPH5, DPM1, DPM3, DPP6, DPP7, DPP9, DPY19L2P2,
DPY19L2P4, DPY30, DPYD, DPYS, DPYSL2, DRAM1, DRAM2, DRAP1, DRC1, DRC2, DRC7, DRD1, DRD2, DRD4, DRG1, DRG2, DROSHA, DRP2, DSCAM, DSG2, DSN1, DTD1, DTD2, DTNBP1, DTWD1,
DTWD2, DTX2, DTX3, DTX3L, DTYMK, DUOX1, DUOXA1, DUS2, DUS3L, DUS4L, DUSP1, DUSP14, DUSP18, DUSP19, DUSP2, DUSP23, DUSP26, DUSP5, DUSP7, DUT, DXO, DYDC2, DYNC1I1, DYNC2H1, DYNLL1,
DYNLRB1, DYNLRB2, DYNLT3, DYRK1A, DYRK3, DYSF, DZANK1, E2F8, EAF1, EAF2, EBF1, EBF3, EBP, EBPL, ECD, ECE1, ECE2, ECEL1, ECH1, ECHDC3, ECI1, ECRG4, ECT2L, EDA, EDC3,
EDEM2, EDEM3, EDF1, EDN1, EDRF1, EEF1A2, EEF1B2, EEF1D, EEF1DP3, EEF2KMT, EEFSEC, EEIG2, EFCAB10, EFCAB12, EFCAB13, EFCAB6, EFCAB7, EFEMP2, EFHC2, EFHD1, EFNA4, EFNA5, EFNB3, EFR3A, EFR3B,
EFS, EFTUD2, EGFL6, EGFLAM, EGR3, EGR4, EHD4, EHHADH, EHMT1, EID3, EIF1, EIF1AD, EIF2AK2, EIF2AK4, EIF2B1, EIF2B4, EIF2B5, EIF2D, EIF2S1, EIF2S3, EIF3B, EIF3D, EIF3F, EIF3G, EIF3I,
EIF3J, EIF3K, EIF4A3, EIF4E2, EIF4EBP3, EIF4ENIF1, EIF4H, EIF5, EIF6, ELAC2, ELAVL1, ELAVL3, ELAVL4, ELL, ELL3, ELMOD2, ELMOD3, ELN, ELOF1, ELOVL3, ELOVL7, ELP2, ELP4, ELP6, EMBP1,
EMC1, EMC2, EMC3, EMC4, EMC6, EMC7, EMC8, EME1, EMG1, EMID1, EMILIN2, EMILIN3, EML1, EML2, EML5, EMP1, EMSY, EN2, ENDOG, ENDOV, ENGASE, ENHO, ENKD1, ENKUR, ENO4,
ENOX1, ENPP1, ENPP2, ENPP4, ENPP5, ENTPD3, ENTPD3-AS1, ENTPD5, ENTPD6, ENTPD7, ENTPD8, ENTREP2, ENY2, EOGT, EOMES, EPB41L4A, EPB41L4B, EPC2, EPCAM, EPHA10, EPHA3, EPHA4, EPHB6, EPHX2, EPHX4,
EPM2A, EPN1, EPSTI1, ERAL1, ERAP1, ERBB2, ERBB3, ERC2, ERCC2, ERCC3, ERCC6, ERCC6L, ERCC6L2, ERCC8, EREG, ERG28, ERGIC3, ERI2, ERICH3, ERICH5, ERICH6, ERICH6B, ERLIN1, ERMAP, ERMARD,
ERN1, ERO1B, ERP29, ERP44, ERVMER34-1, ESF1, ESPL1, ESR2, ETAA1, ETF1, ETFDH, ETNK2, EVI5L, EXD2, EXD3, EXO1, EXO5, EXOC1, EXOC2, EXOC3, EXOC3-AS1, EXOC5, EXOC8, EXOSC1, EXOSC10,
EXOSC2, EXOSC3, EXOSC4, EXOSC7, EXOSC9, EXPH5, EXTL1, EYA3, EZH1, F8A1, F8A2, FA2H, FAAH, FAAP100, FADS3, FADS6, FAF2, FAH, FAHD2A, FAIM, FAIM2, FAM114A1, FAM114A2, FAM117A, FAM120A,
FAM120A2P, FAM124A, FAM131B, FAM131C, FAM133B, FAM135B, FAM149A, FAM149B1, FAM151B, FAM156A, FAM161A, FAM161B, FAM162A, FAM163A, FAM167A, FAM168B, FAM171A1, FAM174B, FAM184A, FAM185A, FAM201A, FAM204A, FAM20A, FAM216A, FAM217B,
FAM218A, FAM220A, FAM229B, FAM241A, FAM241B, FAM24B, FAM24B-CUZD1, FAM27C, FAM32A, FAM3A, FAM47E-STBD1, FAM50B, FAM53A, FAM66B, FAM66E, FAM78B, FAM81A, FAM86B1, FAM86C1P, FAM86DP, FAM86EP, FAM86FP, FAM86HP, FAM89B, FAM91A1,
FAN1, FANCA, FANCB, FANCD2, FANCE, FANCL, FANCM, FAR1, FARS2, FARSB, FASTKD3, FAU, FAXC, FBF1, FBLIM1, FBLL1, FBLN1, FBLN5, FBN2, FBXL16, FBXL18, FBXL19-AS1, FBXL20, FBXL6, FBXO17,
FBXO2, FBXO22, FBXO24, FBXO25, FBXO3, FBXO38, FBXO39, FBXO4, FBXO45, FBXO48, FBXO8, FBXW10, FBXW10B, FBXW2, FBXW8, FBXW9, FCF1, FCHO1, FCHSD1, FCHSD2, FCSK, FDXACB1, FDXR, FEM1A, FEN1,
FER1L5, FES, FEZF2, FFAR4, FGD6, FGF12, FGF18, FGF22, FGF5, FGFR1OP2, FGGY, FGL2, FHAD1, FHIP1A, FHIP1B, FHIT, FHOD3, FIBCD1, FICD, FIG4, FIRRM, FITM2, FKBP11, FKBP15, FKBP8,
FKBP9, FKRP, FKTN, FLJ22184, FLJ30679, FLJ37035, FLNB, FLNC, FLT1, FLT3, FLT3LG, FLT4, FLVCR1, FLYWCH2, FMC1, FMNL1, FMO4, FMO5, FN1, FN3KRP, FNDC1, FNDC4, FNIP2, FNTA, FOCAD,
FOS, FOSL2, FOXC2, FOXD3, FOXI3, FOXJ1, FOXO4, FOXP4, FOXRED1, FOXRED2, FRA10AC1, FREM2, FRG1, FRG1BP, FRMD3, FRMD4B, FRMPD1, FRMPD4, FRRS1L, FRZB, FSAF1, FSD1, FSIP1, FSIP2, FSTL5,
FTCDNL1, FTO, FTSJ3, FUBP3, FUCA1, FUT9, FUZ, FZD10, FZD4, FZD5, FZD9, G0S2, G6PD, GAB1, GAB2, GAB3, GABPB1-IT1, GABRA3, GABRD, GABRE, GABRG1, GABRQ, GADL1, GAK, GAL,
GALE, GALK2, GALM, GALNS, GALNT10, GALNT11, GALNT12, GALNT5, GALNT6, GALNTL6, GALR1, GALR2, GAN, GANC, GAPVD1, GAR1, GAREM1, GARIN5A, GARNL3, GART, GAS2, GAS2L1, GAS5, GAS6, GAS7,
GASK1A, GATAD2A, GATB, GATC, GATD3, GBGT1, GBX1, GCC2, GCDH, GCGR, GCOM1, GDAP1L1, GDAP2, GDF10, GDF6, GDF7, GDPD5, GEMIN4, GEMIN6, GEMIN8, GEN1, GFER, GFM2, GFOD2, GFPT1,
GFPT2, GFRA2, GFRA3, GGA1, GGACT, GGCT, GGCX, GGH, GGPS1, GHDC, GHR, GID8, GIMAP2, GIN1, GINM1, GINS1, GINS4, GIPC1, GIPC3, GJA3, GJB2, GJB6, GJC3, GK, GK5,
GKAP1, GLB1L, GLB1L2, GLB1L3, GLDC, GLDN, GLI4, GLIPR1, GLIPR1L2, GLIPR2, GLMN, GLMP, GLOD4, GLRA2, GLRA3, GLRB, GLS2, GLT8D1, GLT8D2, GLUD2, GLYATL1, GLYCTK, GLYR1, GM2A, GMDS,
GMEB2, GMFB, GMIP, GMNC, GMPPA, GMPPB, GMPR2, GNA12, GNAZ, GNB1L, GNE, GNG11, GNG3, GNL3, GNL3L, GNMT, GNPAT, GNPDA2, GNPTAB, GNPTG, GNRHR2, GNS, GOLGA1, GOLGA2, GOLGA3,
GOLGA5, GOLGA7B, GOLGA8A, GOLGB1, GOLPH3L, GOLT1B, GON7, GORAB, GORASP1, GOSR1, GOSR2, GOT1, GPALPP1, GPAT3, GPAT4, GPATCH11, GPATCH2, GPATCH4, GPC2, GPC3, GPC5, GPD1, GPN3, GPR12, GPR135,
GPR137C, GPR153, GPR155, GPR157, GPR161, GPR162, GPR19, GPR27, GPR3, GPR37, GPR39, GPR63, GPR68, GPR75, GPR75-ASB3, GPR83, GPRASP1, GPRC5A, GPRC5C, GPRIN3, GPS1, GPX1, GPX3, GPX7, GRAMD1A,
GRAMD1B, GRAMD1C, GREB1L, GRHL1, GRHPR, GRID1, GRIP1, GRK3, GRK4, GRM2, GRM8, GRPEL1, GRPEL2, GRTP1, HDHD5-AS1, HIKESHI, HYCC2, INAVA, INKA1, INKA2, INSYN2A, INTS11, INTS13, INTS15, KICS2,
KYAT1, KYAT3, LINC02693, LINC02716, LINC02913, LINC03042, LMTK1, LTAP1, LY6S-AS1, MAIP1, MCRIP1, MEIOC, METTL26, MICOS13, MIDEAS, MIGA1, MIMS1, MINDY4, MISO1, MRM2, MRNIP, NALF1, NALF2, NAXE, NDUFAF8,
NICOL1, NKAPD1, NOCT, OTULINL, PAK6-AS1, PAXX, PCOTH, PEX39, PGCKA1, PGGHG, PHAF1, PHETA1, PIMREG, POLR1G, POPDC1, POU2AF3, PRXL2B, PRXL2C, QNG1, QTGAL, RAMAC, RBIS, RETREG2, RETREG3, RIGI,
RIMOC1, RIPOR2, RMC1, RNF32-DT, RTL10, RTRAF, RUMY1, RUSF1, SACK1G, SELENOI, SGF29, SHISAL2A, SHLD1, SIRAL1, SLEAR, SLF1, SLIRP-OT1, SMIM29, SPMIP4, SPOUT1, SPRING1, SVBP, TAMALIN, TASOR, TEDC2,
TENT5A, TENT5B, TENT5C, TEPSIN, TIMM29, TLCD3A, TLCD3B, TMEM121B, TMEM250, TMEM266, TMEM267, TMEM268, TOP6BL, TRMO, TSLIG3A, TSLIG3C, TSPOAP1, TWNK, UTP25, UTP4, VCF2, VPS26C, VPS35L, VPS50, VSIR,
WASHC2A, WASHC2C, WASHC3, YJU2, YWHAH-AS1, ZBED11, ZNF22-AS1, ZNF473CR, ZNG1A, ZNG1B, ZNG1C, ZNG1E

Set: H3K4me3_Neurosphere Cultured Cells Cortex Derived
